# FAM230B (family with sequence similarity 230 member B)

Organism: Homo sapiens
Source: LncTarD

Positively regulated targets (2):
- TOP2A (DNA topoisomerase II alpha): Gastric cancer, ceRNA(miR-27a-5p), cell proliferation(+);cell migration(+);cell invasion(+);apoptosis process(-); PMID 32910366
- WNT5A (Wnt family member 5A): Papillary thyroid carcinoma, ceRNA(miR-378a-3p), cell invasion(+);cell migration(+);cell metastasis(+); PMID 33578293
